EBF4
Mus musculus, Enrichr library JASPAR PWM Mouse 2025

Set type: genes with a predicted binding motif of a transcription factor near the promoter
Resource: https://jaspar.elixir.no/

Genes (2500):
Septin12, Ttc38, Soat1, Smim34, Zhx1, C2cd4c, Pip4k2c, Fat4, Ccdc102a, Dpysl2, Sema4a, Enho, Dnmt3b, Trim5, Sar1a, Creld2, Wnt10b, Dpm1, Igip, Fkbp2, Hacd3, Tspan32, Rpl35, Zfat, Lypd2,
Sync, Nmur1, Gzma, Kcng3, Daxx, Nle1, Tra2b, Rgs7, Hsd11b2, Trappc6a, C1qtnf1, Szrd1, Dph3, Hsp90ab1, Mapre2, Mia3, Npr2, Bcl6b, Nanos2, Optn, Wiz, Rassf2, Sh3glb2, Slc5a5, Slc6a17,
VN1R5, Lmx1b, Ankrd17, Pdcd1, Slc10a6, Bcas3, Kcnk12, Aasdhppt, Pgap1, Stx2, Rps8, Kcne3, Gdf9, Pafah1b3, Dtwd1, Lhfpl6, OR5H15, Adra1d, Dach1, Ndufab1, Gp1ba, Ppp1r35, Tmem151b, Dbn1, Sncb,
Dcaf6, Fbxo30, Mbd4, ALPP, Csf3, TAS2R10, Jrk, Ostm1, Lmx1a, Col13a1, Pik3c2a, Abi1, S100a14, Cct5, Pirt, Map3k15, Elof1, Mlxipl, Cib4, Lrrc71, Irf2bpl, G6pc2, Rflnb, Uqcc1, SLC22A9,
Lsm1, Ccne2, Lamtor3, Epb41l5, Slc25a21, Lrfn3, Tnrc6c, Mbd6, Cd59a, Sun1, Mon1a, Nfkb1, Shisa7, Rabgef1, Plbd2, Gfy, Rasl10a, Sfrp4, Tedc1, Gsg1l2, Rai1, Stx1b, Pepd, Gdnf, Dgat1,
Bcor, Cisd3, Pcdhb5, Kcna2, Ikbke, Lmnb2, Or8k3, Lctl, Tet2, Rnf7, Gjb4, Shroom2, Crebrf, Drd2, Ppp1r1b, PWWP4, Efcab6, Ninj2, ZNF34, Epx, H2ac4, CYP4F8, Sf3b1, Loxl4, Fzd9,
Hmgxb3, Ppfia3, Lrfn1, Slc12a2, Mplkip, Plk5, Coa5, MUC3B, Nfatc1, Trip12, Necab3, Npnt, TCP10L, Mbtd1, Naprt, Txn2, Ube2r2, Wnt8b, Rai14, HCAR3, Gpr155, Cdh24, OR7G2, Atpsckmt, Lrp5,
Nuak1, Clec2d, Eif4e2, Slc16a3, Dnase1, Col6a3, Plekhg2, Magea10, Gskip, Catsper3, Myom3, Slc24a4, Kcns1, A4galt, Fgd3, Mob3c, STEAP1B, Hmcn2, Rad51d, Hpn, Megf9, Pde6g, Cops3, Obp2b, St8sia2,
Tcf3, Gja8, Rph3al, Msx1, Rnf224, Rnf112, Itga2b, Zfp382, Nsd1, Med15, Sbspon, Cand1, Ubiad1, Hs6st3, Tril, Nlrp4e, Tmprss9, Ifna7, Myrf, Rnf216, Nemf, UTP14C, Acot7, Nlrc3, Gosr2,
Akap7, Fgr, Ppa1, Susd1, Ramp1, Sdc1, Trim15, Il17rc, Rhbdl2, Oas3, Ucn3, Depp1, Metap2, Psme3, Hnf1a, Tnfrsf1b, LOC102724428, Frat1, Mlycd, Ecscr, Dpys, Prkaa1, Upk2, Kcnd1, Scube3,
Tbk1, Il23a, Spns1, Penk, Rffl, Prkd3, Pdlim2, Ngfr, Or2w3, Spata18, Crabp2, Grk1, Cldn5, Nccrp1, Tnfrsf25, Hyal2, Slc22a7, Lamc3, Sowaha, Pafah2, Tm7sf3, Plekha7, Khdrbs2, Cd82, Enpep,
AU040320, Rims2, Gpatch2, Tes, Ldlrad1, Prmt2, Ormdl3, Ackr2, Rinl, Ptpn6, Icam5, Fbxo47, Slitrk2, Cacng6, Tex19.1, Tmem203, Grhl3, Dnmt3l, Psme2, Hivep2, Rbm6, Tctn3, Gpr37, Slc16a9, Mroh5,
Tlr2, Nlgn2, Pdzd2, Spata2l, Prkca, Sox15, Baiap3, Msantd5, Palm3, Vps4b, Agap1, Prpf40b, Spc24, Klrc1, Chek2, Gper1, Rnd2, Tbx6, Cacnb3, Rnf220, Epha2, Jak3, Tjp3, Actn1, Ak1,
DYNLT1, Vsig8, Mall, Slc35g1, Tent5c, Pelp1, Srsf6, Frey1, Camk1d, Slpi, Zfand2a, OR5T2, Tmem200a, OR4C45, Sema7a, Diras1, Kif20b, Cadps2, Iglon5, Aqp3, Sftpb, Dnah12, Poli, Mybph, Panx1,
Pax7, Gjd3, Ralb, Paqr8, Fam234a, Ptprt, Slc41a1, Abcd1, Mta3, Bhlha15, Cdk5, Nkain3, Cxadr, Togaram1, Tulp1, Gabrb2, Selenof, Syne1, Pals1, Setd5, Tirap, Eif4e1b, Gimap5, Lalba, Mrm3,
Gabpa, Atg4d, Orai2, Or56a3, Zfp687, Spmip5, Rtn4rl2, Tsnaxip1, Zdhhc14, Eif1ax, Lif, Dok1, Myh9, Cd19, Bpnt2, Fgf11, Irgm1, Calhm5, Pold1, Pyy, Rnf213, Gpr15lg, Acaa1a, Elfn1, Or2h1,
Dnah11, Muc5ac, Fnbp1, Smco2, Nkain2, Tanc1, Galntl6, Hal, Plcl2, Ribc2, Gmeb1, PNMA6F, Jazf1, Lama4, Unc45a, Fus, Mtss1, Dchs2, Shroom3, Aurkaip1, Rhbdf1, Stab1, TCL1B, Ntsr1, Dpysl5,
Alg1, Oas1b, Tmem98, Chd3, Decr1, Mycn, Mical3, Etf1, CLDN34, Atg2b, Marchf10, Cmtm8, LRRC37A2, Mtx1, Erg28, Or6c76, Cpz, Myo1b, Cox20, Trpv4, Muc20, Pyroxd2, Insr, Nudt19, Ago1,
Helz, Pus7l, Mrgprx1, Rrp9, Dspp, Prkag2, OR8G3, Atcay, Cox18, Fhit, Klk1, Tmem208, Ndst1, Doc2a, Vps37d, Il27ra, Arhgef10l, Fut9, Mvb12b, Vtn, Gpr160, Efna4, Or8b3, Pgap6, Spatc1,
Prph2, Hgfac, Phka1, Lrrc75b, Klrb1, Bambi, Afap1l2, Sap18, Zc3h12a, Unc50, Prrg3, Klk9, Sgpp1, Ttc34, Pdia2, Pld2, Ngb, Txlna, Bmp2, Tmed4, Ung, Gja4, Ift140, Hs6st2, Or56a4,
Or10g6, Scube1, Lrrc7, Or6n1, Prss56, Borcs6, Megf6, Hs1bp3, Disp3, Trp73, Krt17, Mta1, Peak1, Thbs2, Slc16a7, Phgdh, Snap47, Dusp29, Glod4, Il17c, Nr4a1, Ncoa2, Pkn2, Cyp2w1, Letmd1,
Glis1, Mag, Thsd7a, Ajuba, Slc22a8, CEACAM21, Fam135a, Adora1, Foxl1, Fbxl7, SSX4B, Mad2l1bp, Wrn, Mmp13, Nsd3, Whrn, Pear1, Myocd, Slk, Slc38a9, Aadacl4, Ccdc69, Plekha3, Pcca, Mboat1,
Cda, Zfp703, Tpm1, Tars3, LOC102724023, Ubn1, Mideas, Esrp2, Mmp15, SERPINA1, Rundc1, Foxred2, Myo15b, OR5F1, Alox15, Mospd1, Wdr93, Adgra3, Acot1, Calhm1, Celsr2, ZNF274, OR4X2, CYP4F2, Gemin7,
Sae1, S100a3, Arhgef7, Vamp8, Sertad4, Msi1, Nsf, Zdhhc17, Dab2ip, Gpr20, Has2, Cdk13, Mpv17l, Plcb3, Cotl1, Pllp, Rgmb, Trnp1, Plagl2, Cimip3, Dpysl3, Zfp64, Tmem132a, Kcnn1, Clcnka,
Cdc50a, Polr1d, Tmem263, Egfl7, Ccm2, Tcf12, Rap1gds1, Tnfrsf11a, Gmip, Fam193b, Jakmip1, Cdc42bpa, Klhl42, Zbtb3, Nudt22, Xpo5, Fgf20, Tbcc, Ncam2, Kbtbd3, Nfe2, Plcg2, St3gal3, Tmem108, Slc16a13,
Asap1, Arhgef3, Phldb1, Serpina1f, Frmpd3, Cers6, Ddx18, Smim1, Ccdc149, Wdr86, Pgpep1l, Cldn3, Tbc1d4, Ccrl2, Atp2a3, Ccdc190, Epha6, Prss41, Cep131, Pou2af1, Tnfrsf14, Slc25a2, Dnajc6, Zbtb5, Tmem132e,
Sdc4, Sema5a, Mst1r, Cer1, Nog, Or2a14, Fcmr, Zfp512b, Prdm11, Htr1f, Adss1, Clock, Htra3, T, Muc5b, Cmip, Adam8, Hmg20a, Clip2, Mageb6-ps, Erlin1, Kmt2d, Slc25a37, Cdh26, Mef2a,
Cel, Ube2q1, Bend7, Cdc73, Mycl, Sned1, Prss36, E2f8, Vamp5, Antxr2, Grm7, Cd2bp2, Lmo1, Kcnj4, Myod1, Pfn2, Gda, Spag6, Rock1, Arhgef10, Tiam1, Gucy1b1, Stat5b, Ak8, Socs3,
Brwd3, Nhsl2, Ethe1, PPP1R2B, Kncn, Cabp4, Slc27a6, Ager, Pagr1a, Necap2, Fry, Tpm3, Proc, Rab3ip, Pdlim4, Rxfp4, Mier2, Emp3, Map4k2, Sec14l2, Slc49a4, Fam204a, C1s1, Marchf9, Samd13,
Dtnbp1, Dglucy, Trpm2, Otud3, Chuk, Galp, Kctd11, Neil2, Zfpm1, Rln1, Chkb, Rnf44, Tmbim6, Unc79, Neurog3, Extl3, Rfwd3, LOC107987479, Capsl, Igf1, Fut4, FAM9B, Meis3, Slc2a10, Dus2,
Grb2, Dazl, Setd1b, Spdef, KRTAP5-11, Col6a6, Nsmf, Timp2, Nhlrc1, Lmo7, S100a5, Vav3, Ranbp2, Cmpk2, Sertm1, Tex29, Cfh, Nop14, Havcr1, Myef2, Bicral, Morn3, Selenbp1, Bfsp2, KIAA1755,
Ccdc28b, Doc2b, Epha1, Ttc9, Dlk1, Lingo1, Rsad1, Rhbdd2, Rangap1, Prss2, Clip4, Or4c11, Abo, Zbtb26, Cdk3, Gsto2, Alkbh6, Adgrf3, Pou5f1, Cngb1, Pla2g4d, Cibar2, Aoc1, Sez6, Rbm26,
OR2AK2, Dnajc16, Gng8, Mgat4b, Socs4, RNF113A, Or5an1, Aph1b, Zdhhc8, Cdk19, Cystm1, Sult4a1, Ctdsp2, Dok5, Folh1, Plekha2, Plk1, Cd99l2, Pgrmc1, Sez6l2, Xkr5, Tnni2, Kcnj11, Tspan9, Psmb11,
Ugt1a7c, Rab44, Tank, Klhl29, Misp, Rasa2, SLFN12L, Apob, F5, Sergef, Zswim6, Pmepa1, Dnah6, Tex261, Braf, Ntng2, Rps6kb2, Tmem184b, Lzic, Aplp2, Tmem222, Gucy1a1, Stam, Nprl2, CYP2A7,
Fam186b, Ndrg4, Cfap92, Terb1, Pate2, Rpl34, Fam111a, Paqr6, Asb14, Camkk2, Ffar2, Ucn, Scgb3a1, Corin, Tmem255a, Gapdhs, Epc2, Afg1l, OR10AG1, Epn3, Rrp8, Csgalnact2, Itpr1, Trappc14, Uckl1,
Efs, Rflna, Polm, Lmnb1, Tas1r2, Dexi, Smim12, Cenpw, FCGR2C, Mims2, Arhgef28, Mea1, Dock6, Flvcr1, Sap30, Tmem45a, Osbpl5, Ctsz, Tmem88, ZNF845, Pik3r2, Rbp4, Sh3tc1, Cacna2d3, Cd200r1,
Pitx1, Cfap144, Or4b1, Tspan18, Rpl26, Calm3, Krtap29-1, SERPINA3, Osbpl10, Angpt4, Abcg4, Adm2, Epha10, Fbxw20, Ptger4, Lcorl, Tmtc4, Oxnad1, Abcd3, Suz12, Xaf1, Golph3, Hspa9, Zp4-ps, Esyt1,
Ccdc170, Gprc5a, Cep295nl, Pcare, Abcc3, Lfng, Cnih2, Phf11, Azin2, Serpinh1, Bcl2l1, Tafa3, Ago4, Atp1a4, Slco4c1, Rin2, Kcnj12, Celf3, Arhgef9, Lrrc25, Mnmip1, Slc7a7, Nfam1, Deup1, Prr14l,
Syn3, Rnf43, Stoml2, Kdr, C1qc, Tcp11, Bin1, Ston1, Rhov, Aftph, Tubb2b, Timm50, Dmtf1, Rab28, Morc4, Cttnbp2, Spi1, Oga, Lims2, Sbk1, Alkbh5, Telo2, CCDC169-SOHLH2, Plcd1, Fam78a,
Snrpd3, F2rl1, Ankrd2, Sh2d3c, Tfap2c, Smurf2, Ank2, Klhl2, Sdk1, Saxo1, Rtbdn, Rin3, Foxo3, Lpin2, Tex44, Armc2, Cnot8, Nell1, Dnaaf3, Ovca2, LILRB5, Hcrtr1, Ppp1r9b, Dsc3, Atp5f1c,
Ccnjl, Sytl1, Grid2, Slc10a7, Tbck, Synj1, Cst3, Tacr1, Tll2, Coro2b, Ccdc59, Olfml3, Rnasek, Pla2r1, Cd3d, Sack1h, Cyba, Tmem95, Zmpste24, Mdm2, Hip1r, Cabp7, Cdhr5, Nudt16, Rhoh,
Serinc2, Gamt, Nhp2, Unc5b, Pbld1, Zfp784, Kplce, Arrb2, Acap1, Adcy5, Mreg, Alg12, Treml1, Neurog1, Rb1, Odad4, Pnkd, Bnc1, KRTAP13-3, Nod1, Ifngr2, Rarg, Ocln, Uaca, ZNF688,
Lefty1, Nfxl1, Kif20a, Lhfpl7, Fis1, Snai1, Itpr2, Tmem132d, Atat1, Tpm2, Vps53, Ldlr, HBA2, Isyna1, Twf1, RSPH3, Frmpd1, Stxbp6, Mib2, Pacsin3, Fkbp1b, Gabrb1, Nod2, OR2AP1, Slc12a4,
Or6b3, Krt26, Slc22a12, Kalrn, Ap1g2, Nkx6-3, Castor2, Akap17a, Erich6b, Krt35, Lingo3, Fmnl3, Pabpc1l2b, Rasgef1b, Jup, Adamtsl3, Sh3tc2, Kif1c, Rnf182, Atp2c2, Pp2d1, Cox4i2, Rcn1, Rcan1, B2m, POLGARF,
Ccr7, Gzmb, Mrgprf, Cyp17a1, Pacs1, Tm4sf20, ATP5MGL, ZNF892, Akap8l, Tnfrsf4, Hid1, Grk5, Gfi1b, Ppfia4, Spns2, Tinagl1, Nphs2, Unc13d, Erc2, Ppfia2, Sp2, Tlx3, Stmn4, Iffo1, Pex11a,
Lmntd1, Coch, Hipk3, Enthd1, Tsc22d3, Ldb3, Abcf2, Tmem164, Pkn3, Bend5, Cct7, CCT8L2, Tcf7l2, Pcnx4, Opn4, Kif7, Ccn4, Cycs, Rtl8c, Slc16a8, Pdcd5, Tstd1, Kpna6, Arvcf, Tesk2,
Tesc, Fam149a, Mmp24, Aars2, Flnc, Fem1c, Dok7, Galnt18, Kctd1, Prps1l1, Cadm4, Zdhhc7, Wnt4, Gmnn, Nek11, Vapa, Brd10, Invs, Gpr176, Mpz, Specc1l, Syce2, Kremen2, Slc17a1, Htr4,
Ccna1, Lad1, Prdm12, P3h3, Rgs9bp, Usp25, Nlrp12, Wsb1, C1d, Nbr1, Gtse1, Svip, Spcs3, Prps2, Bltp1, Card19, Clstn3, Kmt2a, Eppk1, Ascl4, Prr3, Suox, Efhb, Pigv, Lage3,
Dennd2a, Zfp770, Cacna1h, Slc1a1, Ctif, Shd, Susd4, Ddx1, Ppm1e, Fcho1, Psmg4, Lias, Atp8b3, Srf, Gramd1a, Sycn, Tsen54, Iqcb1, Adgrg6, Gpr135, Zmynd12, Ttf2, Fam221b, Ccl27a, Fn3k,
Creb3l1, Cgn, Ubr2, Ypel2, Prrc2c, S100g, Nphs1, Ppp1r3f, Slc23a1, Tspan4, Col26a1, Gml, Wdr54, Tas1r1, CYP21A2, Casp9, Exoc3l, Sycp3, Rasgrp2, Trerf1, Gdpd2, Nr2e1, Cpne2, Hoxa11, Nbeal2,
Lgr5, Il1r1, S100a10, H2bc13, OR5AC2, Txnrd3, Mpig6b, Fzr1, Eif4a3, Dhdds, Cnfn, Psors1c2, Casq1, Gpr39, Ptpra, Reps1, Il31, Scrn1, Wnt7b, Ino80d, Ankrd13d, Pyroxd1, Spmip1, Matn4, Coxfa4l2,
Adgra1, Stac, Rnf169, Phka2, Pdzd4, Adamtsl4, Sh3rf3, Sun2, Rhoa, Or6c1, Epdr1, Nsun5, Copg2, Dleu7, Fndc4, Slc22a4, Elf2, Hnrnpk, Stk32a, Ttc39b, Ark2n, Kdm2a, B3gnt4, Apoh, Slc7a8,
Duox2, Sys1, Ccdc177, Lrba, Fam181a, Klhdc2, Tom1, Evpl, Insm2, Afdn, Bsnd, Psmd7, Dnaaf1, Nkx2-5, Entpd1, Scfd1, Ankrd34a, Adam20, Tnnc1, Nlrp1a, Mfsd2a, Plxna1, Hcn4, Eif4h, Gabbr2,
Tbce, Rab11fip1, Fam163b, Cdyl2, Gsk3a, Plekhg3, Mpst, Smc1b, Irf1, Cuzd1, Adgrl4, Xrcc5, Ido2, Slc7a11, Fpr2, CYP3A5, Cpne5, Stau1, Napsa, Rhobtb2, Samd4b, Slit3, Marchf1, Tmem52, Hgsnat,
Syt12, Fstl4, Pcdh10, Bag4, Maoa, Dpcd, Frzb, Tacr2, Ndufb1, Ica1, Mogat2, Vsig1, Yaf2, Hoxa6, Aldh7a1, Apoc3, Gpr45, SLCO1A2, Unc93a, Ddx4, Pierce1, Cfi, Ubr1, Neu2, Mfng,
P2rx4, Tns3, Nrbp2, Gpr142, Neo1, Anxa4, Gpr62, Cdcp1, Adarb1, B4galt3, Dscaml1, Ccni, Chpt1, Gmppa, Trim26, Lpxn, Sorl1, Hsdl1, Hycc1, Krtap5-2, Efhd1, Inava, Rdh16, Nckipsd, Nr5a1,
Atp6v1c2, Bbs7, Syngap1, Spocd1, Npepps, Mrap, Rnaseh2b, Map7d3, Pip4k2a, MT1X, Plin4, Utrn, Lonrf1, Prpf18, Atp1a3, PRAMEF7, Jade2, Ubtd1, Slc8a3, Atp8b1, Klhl28, Nsmaf, Pus3, Elovl6, Nme4,
Bloc1s3, Slc7a9, Tuba4a, Gpihbp1, Irak4, Loxl3, Abhd14a, Slc44a1, Mast4, Fndc3b, Hcn2, Ptprs, Arl6ip6, Ankar, Serpinb6a, Pcdha4, Tmt1a, Tk1, Ptchd1, NPY4R2, Pipox, Kcnip3, Recql4, Efr3b, Smarcc2,
Prkcsh, Sfr1, Tnip2, Ankrd40, Tfr2, Kbtbd13, Garin5b, Dusp2, Cpxm2, Osbpl2, Col11a2, Spo11, Baiap2l2, Ubl4a, Il15, Nup62, Mmab, Ky, Alkbh2, Trmu, Nppc, Prkra, Zbtb40, Lrrc55, Dppa5a,
Arhgap8, Irx6, OR7D4, Il2rb, Dnajb9, Neurl2, Pdgfc, Zfp407, Rilpl1, Dhrs3, Myl2, Mansc1, Stxbp4, Pum1, Klhl34, Itga8, Atp5mf, Chtf18, Slc9a8, Axin2, Apoe, Keap1, Otog, Ush1g, Cubn,
Eef1a2, Fgfr2, Ddx25, Trim25, Slc4a1, Vldlr, Zfp541, Mprip, Pbx2, OR8G5, Tmbim4, Cxcl12, Gata5, Plppr4, Arhgap26, Lin7c, Dnajb2, Myh6, Ropn1, Ntn1, Pcgf1, Smndc1, H2al3, Zfp329, TAS2R14,
Phf2, Sema3f, Myf6, Bdkrb2, Scn11a, C2cd2l, Stx4a, St6galnac5, Rasgrp1, Umodl1, UGT1A3, H4C15, Acp7, Kcnk13, Triap1, Armc7, Zbtb7b, Znrf4, Brd8, Kcnh3, Efl1, C1qbp, Gbp6, Tmprss2, Slc35e3,
Ano1, Meltf, Cep120, Cby1, Xpnpep2, Cops7b, Gdf15, Col4a1, Plxnb3, Cdpf1, Galnt14, Prkce, Atp2b4, Bard1, Lcat, Spef1, Nat8, Tshz3, Skil, Tmc4, Dpep2, Slc40a1, Galnt15, Or10a2, Zfp629,
Kcnk9, Ube2z, Msl1, Rskr, Ddx3x, Ctbp2, Hes5, Chmp1a, Tff2, S100b, Oas2, Klhl21, Arfgef3, Tmem65, Nmrk2, Slc6a20b, Kctd8, Lnx2, Tbc1d7, Padi3, R3hdml, Cacna1g, Fam227a, Pradc1, Adgre5,
Crtac1, Fyco1, Mapk3, Irx4, Cmc1, Polk, Mx1, Brd2, Sycp2, Ptgr3, Rab1b, Pdia5, Stk24, Ppp3ca, Thsd4, Fam98c, Sapcd1, Psca, Slc34a3, Sipa1l2, Prex2, Tspear, Gadd45b, Lrp2, Irs1,
Hsd17b3, Qrfp, Polr3d, Tcf7, KRTAP4-3, Cpne1, Map2k5, Or2b6, Mark4, Fbxo6, Fbxo11, Rimbp2, Suds3, Ang, Enox1, Srd5a1, Layn, Slc35b2, ZNF280B, Klk4, Xtbd1, Rtp4, Wdr6, Appl2, Spem3,
Ptov1, Tapbpl, Cdh22, Senp2, Tdrd6, Adrb1, Ldlrap1, Cog1, Fads6, Gstp1, Ankrd63, Slc6a8, Ap3s2, Ophn1, Eif1b, Kcnh8, Ikbkb, Gnb2, Cpt1b, ZNF213, Krt85, Ptprcap, Zbtb44, Kif17, Foxo4,
Stard3, Ubr5, Zfp91, Cd93, Ccdc138, Apaf1, Hip1, Rab24, Kdelr2, Prkd1, Tmie, Dhcr7, Srbd1, Cmtm4, Ces1g, Gng13, Gabra4, Hsp90b1, Smad7, Tbc1d22b, Agxt, Als2cl, Ffar1, Pck1, Vipr1,
Dnaaf6, Mmp17, Ppy, Irx1, Togaram2, Tango2, Arrdc1, Lrrc14, Adcy8, Sult2a1, Foxp3, Bok, Mfsd6, Entpd4, Osbpl3, Plpbp, Btnl9, Brca1, Prpf40a, St6galnac2, Vegfb, Sirpb1a, Tagln3, Tulp3, Fam114a1,
Mrpl37, Mamdc2, Mesd, Pfkl, Mrpl13, Akna, Prdx5, Ranbp17, Id2, Utp18, Dcbld1, Ahcyl2, Zfand3, Spag9, Apbb2, Dmrta2, Lpcat3, Spata17, Lamb1, Map3k10, Il4i1, Klf9, Mocs3, Dusp8, Etv6,
Pdlim7, Nanos1, Cdc42se1, Zfyve1, Ganab, Galnt3, Gria4, Abca1, Tifab, Eps8l3, Ap1m2, Rrad, Jak1, Opn1sw, Atp11a, Dusp22, Taf7l, Impdh1, Kat5, Tnfrsf17, Ambp, Ube2v1, Vangl2, Ppp2cb, Gapdh,
Pde3b, Jund, Nrgn, Hspa1l, Ppp3r2, Zp3, Hs6st1, Myl10, Pla2g3, Marveld3, Akr1b10, Zfp523, Serpinb9, Cacng4, Ehhadh, Btbd19, Smim43, Pkig, SLC60A2, Kctd10, Cimap1a, ZNF233, ZNF566, Tmem237, Csrp1,
Cdk5r2, SIAH1, Nlrp3, Thrb, Bloc1s1, Klk6, Mrpl23, Ints9, Snx16, Gdap1l1, Dnm1, Cldn2, Pla2g4e, Cops2, Ppp2ca, Fkbp3, OR14A2, Tkfc, Grin2a, Atxn2l, Slc26a1, Spam1, Gal3st3, Tasor2, Spsb4,
Sh2d5, Mlf2, Fam131b, Mustn1, Tmem130, Zcchc24, Smg7, OR10G2, Tac4, Plpp2, Mapkbp1, Dnai3, Wipf1, RNASET2, S100pbp, Slc38a1, Dbh, Kcnh4, Drd4, Plxna4, Atg16l2, Smg5, Dagla, Cramp1, Ildr2,
Slc4a2, Myadml2, Mpp2, Metap1, Shisa4, Trim47, Ifitm5, Ucp2, Aplp1, Ear3, Nipsnap1, Pcbp4, CLEC4C, Pold4, Tgfb1, Lonp1, Rbm38, Oat, Rora, Ncor2, Zfp365, Zkscan4, Fbf1, Tex13b, Crybb2,
CTAG1B, Ppp1cc, Zbtb42, Cpeb1, Cltc, Mycbp2, Ssx2ip, Cgref1, Pou6f1, Etv4, Rab9b, ZNF724, Adgrg2, Zfp316, Lpar3, Or2y1, Or2ag2, Pfdn5, Sh3pxd2a, Drc5, Nanos3, Tmem134, OR4C16, Scd1, Glis2,
Cwc22, Slc13a5, Map3k3, Mapk14, Hyls1, ZNF804B, Capn9, Sox8, Scara3, Ptp4a3, Hnrnph3, Tmem125, Podxl, Gdf11, Dusp12, Ctxn3, Cdc34, Phactr4, KRTAP10-11, Pla2g2e, Strip1, Rab5if, Nol4, Atp5f1d, Cybc1,
Kdf1, Ptpn13, Ppara, Gpr137c, Slc45a4, KHDC1L, Sntg1, Gnl1, Tlr9, Abr, Septin7, Capn12, Lrrc28, Acbd7, Foxi1, Fignl2, Cfap68, Rtp1, Sir2l1, Otub1, ZNF777, Abi3, Sec22a, Sec14l3, Gys1,
Shisa3, Slc6a2, Ankzf1, Dhx32, Atp5po, Nkain1, Klhl32, Hs3st6, Lrrc4, Pla2g4f, Tnfsf13, Cd40, Tpcn1, Mtrf1l, Gabrg1, Rnf38, Dnajc13, Ctnna2, Tceal6, Glyat, Wdr20, Tox4, BUB1B-PAK6, Tiam2, Camta1,
Cyp4v3, TAS2R60, Trpt1, Mical2, Bcorl1, Hsp90aa1, Nadsyn1, Sltm, Gatc, Cdsn, Syne3, Tec, Sh2d1b1, Heatr3, Tmem116, Fxyd7, Dipk1a, Ern2, Fndc5, Slc72a1, Hmbox1, Abitram, Minar1, Mpp4, Nbeal1,
Dmtn, ZNF395, Cdkn2a, Cd72, Nup62cl, Cnnm3, Rpl23, Nipa1, Spop, Erc1, Nipal3, Chd1, SERPINB1, Raet1e, C1galt1c1, Crocc, Esrra, Lhx8, Fcrlb, F8, Wdhd1, Comt, Adcy6, Vpreb1a, Scn5a,
Hivep3, Zfp185, Ifi30, Rnase1, Rad54l2, Rbm12b1, Ppp1r14b, Carmil1, Tmem79, Erlin2, Ffar3, Or10ad1, Glyr1, Elfn2, Ptprj, Sntg2, Glg1, Pde6b, Dmxl2, Fgf6, Klc3, Gucd1, Saxo3, C1ql1, Cimap1b,
Drc10, Hdlbp, Pdlim5, Rassf3, Slc26a9, Fev, Clca2, Jpt2, Klhdc8b, Ltbp3, Anp32b, Phf13, Ciz1, Rpusd4, Mtr, Fam13c, B4galt4, Mmachc, Gpbp1, Il17rb, Lrp12, Htra2, Cyp26b1, Defa6, Klf3,
Clcf1, Tmem221, Zfp655, Gpatch8, Grk2, Dmap1, Magi3, Gpsm3, Nup58, Vwc2, Pdgfrl, Snx19, Zmym2, Gnpda1, Bhlhe40, Smim44, Kcnk4, Cox14, Ranbp10, 2900026A02Rik, Cdhr2, Fxyd4, Ebf4, Rgn, Chrna9,
Foxd2, Irak3, Unc5a, Des, Septin2, Amh, Dynll2, Hspb1, Actl9, Stk39, Retreg1, Nid2, Rad21, Tmem8b, Numb, Tmem239, Hmga2, Arap1, Pdik1l, Trim43b, Naa30, Ackr5, Snx8, Vps13d, Col9a2,
Gfus, Per2, Tdrp, Pcdhga5, Uhrf2, Jph3, ZNF449, Med26, Hoxd1, Stac2, Rcor1, Myo1e, Mfsd6l, Cdk1, Necab2, Radil, Rpl7a, Tlcd3a, Prl, SPIN2B, Tspyl5, Naaladl2, Rtn3, Sap25, Map3k19,
Rhod, Ncdn, Smarcd2, Hmgn3, Foxf1, Krtap4-1, Fam43b, Txndc16, Timm13, Ppp6r2, Nol10, Aste1, Pigu, Manf, Acan, Nkx6-1, Cyb561d1, Cass4, Ica1l, Uqcc2, Bglap, ZNF429, Ldlrad4, Tmem45b, ZNF780A,
Ripor3, Or51q1, Rnf26, Krt16, Atp6v0d2, Frrs1l, Rnf19a, Or4c15, Chd6, Apol7a, Zfyve9, Cyfip2, Napb, Mpc2, Spib, Ankrd16, Unc5d, Prpsap1, Cpt1a, Atg9a, Dek, Ssh1, Pla2g12b, Cnksr2, Cmtm7,
Kcna5, Sympk, Adh7, Niban3, Erp29, Vsig10l, Fbxo48, Fbxw4, Mettl25, Nobox, Erg, Ankrd39, Urb2, Ube2e1, Ugt3a2, Ajm1, Zfta, Btbd10, Acbd3, KIAA1217, Uba6, Slc25a3, Arhgap21, Slc22a5, Hoxa13,
Megf10, Loxl2, ZNF286A, Crhr2, Macf1, Akt3, Slc6a7, Gcgr, Hspa1b, Sp7, Tekt5, Ngf, Fcna, Begain, Ube3d, Hcrt, Ppox, Figla, Lzts3, Plekhb1, Eif2ak3, CES2, Fat2, Rcn3, Or5b3, Slc45a3,
Tpsb2, Aldh3b1, Atp9a, Krt33a, Nisch, Cpeb2, Hs2st1, Taf9, Mapk7, Plekhf2, Zfand5, Ppp1r3e, Spg11, Kcnd2, Zfp451, Supt5, Mpo, Dpep1, Mllt1, Stum, Piezo2, Noxa1, Hoxc8, Elmod1, Or6c6,
Uap1l1, Rps7, Ccdc185, Fermt1, Ccl19, Slc7a6, Hoxb13, Arfip1, Ooep, Zbtb6, Csf2ra, Atp6v1a, OR7A17, Gprc5c, Mylk2, Cbr1, OR10H2, Rftn1, Tor3a, Klk11, Pde4b, ZNF853, Shfl, Copb1, Rcan3,
Gna11, Prop1, Arhgap30, Rfx8, Cdc5l, Ampd2, Cd209a, Pcsk4, Slc4a3, Bace2, Krtap8-1, Malt1, Ttc17, Abhd14b, Sqstm1, Sppl2c, Btbd17, CYP4F12, Ctcfl, Rnf31, Tbxa2r, Hes3, ZNF747, Yars1, Bacc1,
Gstm1, Azgp1, Ccna2, Siah2, Bloc1s2, Map3k21, Itih5, Traf4, Dsg2, Cpxm1, Pkp1, Xkr7, Prickle1, Faim2, Nim1k, Ptpn14, Foxf2, Myo1g, Polr2l, Endod1, Vil1, Slc6a12, Add2, Hdac1, Tnfaip8,
Prkcb, Elavl1, Chdh, Rabgap1, Slc9a7, Praf2, Sack1a, OR5P2, Acvr2b, Adgrl1, Ccdc93, CALML5, Ccdc88b, Snai3, Atxn10, Pcsk7, Mcoln3, HLA-DMA, Septin5, Tnfaip2, Arhgap18, Zdhhc5, Zfp335, Slc2a8, Rras2,
Mymk, Mapkapk5, Adck2, Dlgap3, Sun5, Cd79b, Lpp, Bmpr2, Camk2a, Sephs2, VN1R4, Il11ra1, Elf4, Sesn2, LY6S, Ero1a, Or10a3, Osmr, Plin1, Rbm24, Six1, Pkn1, Chordc1, Setd7, Carns1,
Pdxdc1, B9d2, Ago3, Ap3d1, Epb41, Hecw2, Gab3, Ubn2, Pex5, Atp4a, Mageh1, Cdca4, Fgf16, Rnf214, Ppp3cb, Slc25a33, Foxo6, Zfp69, CCL21, Rps6kl1, Etnk2, Grid1, Tmem44, Klhl10, Ugt1a6a,
Spout1, Taok1, Smagp, Rab33b, Gmpr, Dynll1, Tff3, Naa80, Nfkbie, Alyref, Slc2a5, Tex51, Ppargc1b, Smim5, Mpzl1, Plxnb1, Ciroz, Fasn, Irf2bp2, Anpep, Col4a2, Ptx3, Golm2, Tbl3, Plp2,
Chct1, Gopc, OR7E24, Tnni3, Cdk2ap1, LGALS14, Elf5, Kcnn4, Atp5me, Cidec, Catspere1, Mtfr1l, Lypd3, Kdm4a, OR1I1, Kif6, Ctsa, Tgfbr2, KRTAP4-5, Ncapg, Dsg1a, Ifnl2, Stmn3, TSSK1B, Btbd7,
Slc22a6, ERVFRD-1, Hivep1, Sdr16c5, Il16, ANXA8L1, Afmid, Pcolce, Pofut1, Grik3, Dusp4, OR4A16, Ryr2, Ca13, Cnmd, Sh2b3, Mtmr7, Ripply3, Dmkn, Gas7, Cox11, Lama1, Foxd1
